Pathway: salicylic acid pharmacodynamics pathway
Species: Homo sapiens
Database: Rat Genome Database Pathway Ontology annotations
Description: The pathway of salicylic acid-target interaction and of the biochemical or physiological responses to drug. Salicylic acid is used in the treatment of pain and inflammation and to reduce fever. Salts and esters of salicylic acid are known as salicylates. Genetic variations can cause differences in the response of the organism to the drug.
Identifier: PW:0002458
Parent terms: is a salicylic acid drug pathway
Evidence codes: EXP inferred from experiment

Genes annotated directly: EXP from SMPDB (29):
AKR1C3, ALOX12, ALOX12B, ALOX15, ALOX15B, ALOX5, CBR1, CYP2B6, CYP2C8, CYP2E1, CYP2J2, CYP2U1, CYP4A11, CYP4F2, CYP4F3, CYP4F8, EPHX2, GGT1, GPX1, LTA4H, LTC4S, PLA2G4B, PRXL2B, PTGDS, PTGES,
PTGIS, PTGS1, PTGS2, TBXAS1
